Canine distemper virus strain Onderstepoort: curated Gene Ontology annotations
Source: UniProt-GOA
Evidence codes: ISS sequence or structural similarity

GTPase activity (molecular function, GO:0003924)
- L (RNA-directed RNA polymerase L): enables, ISS

host cell cytoplasm (cellular component, GO:0030430)
- N (Nucleoprotein): located in, ISS
